Yellow fever virus isolate Ivory Coast/1999: curated Gene Ontology annotations
Source: UniProt-GOA
Evidence codes: ISS sequence or structural similarity

extracellular region (cellular component, GO:0005576)
- Q6J3P1 (Genome polyprotein): located in, ISS

host cell cytoplasm (cellular component, GO:0030430)
- Q6J3P1: located in, ISS

host cell endoplasmic reticulum membrane (cellular component, GO:0044167)
- Q6J3P1: located in, ISS

host cell nucleus (cellular component, GO:0042025)
- Q6J3P1: located in, ISS

virion membrane (cellular component, GO:0055036)
- Q6J3P1: located in, ISS
